Organism: Homo sapiens
Source: Harmonizome dataset DisGeNET Gene-Disease Associations
Set type: disease
Association: gene-disease associations curated from genetic association studies
Measurement: genetic association by data aggregation from genome-wide association and other genetic association studies

Genes (8):
SGPL1, POR, CYP17A1, POMC, CYP2B6, CYP19A1, CYB5A, HMGCL

Gene list: Deficiency Of Lyase
Link: https://www.disgenet.org/browser/0/1/0/C1291557
